Organism: Homo sapiens
Source: ChEA3 tissue library, muscle
Content: genes co-expressed with the factor in samples of this tissue

Co-expressed genes (300):
GSK3A, UBALD1, ZNF787, ZNF579, SLC35A4, TMUB1, CCDC106, IRF2BP1, AKT1S1, INTS15, ZNF319, SDR39U1, ZNF865, FBRSL1, CNPPD1, HSPBP1, PTPA, GTPBP6, EEFSEC, MLST8, TAF6L, CDK11B, MRPL12, CHMP4B, VPS37C,
MPND, ANAPC2, VAMP2, RAB11B, SP2, DNAJC11, CLPP, CDC34, DOHH, ZNF777, ZFAND3, GTF3C5, ZC3H3, PMVK, MCAT, MAP2K7, HGH1, ZNF358, FRS3, DNAJC4, SARS2, USP21, DCAF15, SPATA2, MED16,
REPIN1, PEX14, MRPL4, HMBS, TOLLIP, CCDC97, SLC2A4RG, FBXL15, ZFTRAF1, TSR3, PIP4P1, MAP2K2, RXRB, CUEDC2, UBQLN4, TLE5, SHARPIN, SGTA, RBM42, TUSC2, SSNA1, CDIP1, GET4, DUS1L, RNF208,
MAP1LC3A, SAC3D1, USF2, TSR2, RAB40C, ABHD17A, ARL8A, RALY, TAB1, SLC33A2, ZFYVE19, TBC1D25, EMC6, RABL6, TMEM203, FASTK, TELO2, ACTMAP, REXO4, HSF1, QDPR, CARM1, ZSWIM9, MYPOP, PRCC,
ATP5F1D, CTDNEP1, SRF, MUL1, CCDC22, CTU2, SSU72, CTF1, PTGES2, DDX28, IDH3G, TAF6, MEPCE, REXO1, C11orf68, FO538757.1, MRPL38, UBXN1, CERS1, UCK1, MRPL2, PDAP1, NAXD, UBL7, RFNG,
GADD45GIP1, PCIF1, WASH3P, SRP68, GRK2, CRTC2, MED25, KPTN, MIIP, NSUN5, YTHDF1, CITED4, AURKAIP1, MRPS34, SCAF1, MARK4, CHERP, RAB7A, TMEM205, THAP8, CUEDC1, C6orf136, ARPC5L, ABCD1, MRPL10,
TMEM109, FLOT1, FBRS, SMARCD3, ATG9A, UBQLN2, CISD3, DEDD, DNAJB2, FAM89B, VEGFB, THEM6, ALKBH7, EVI5L, TMED1, ERAL1, MOB2, BORCS6, LSM10, ECI1, ULK1, RNF167, DYNLL2, TESK1, BCL7B,
NPEPL1, TMEM86B, SELENOO, PMPCA, ZER1, ZNF784, DMAC2, ANTKMT, NPRL3, ZNF524, PSMD3, UBALD2, NAPA, SETD1A, SPSB3, EMD, NCBP2AS2, SURF1, ARAF, POLRMT, MED24, MBD3, HRAS, PELP1, CHMP6,
PTOV1, THAP7, URM1, CPTP, BCAT2, PPIF, ERI3, PWWP2B, TMEM201, ZNF511, UBE2J2, DGCR6L, CDK16, MUS81, SMDT1, TIMM44, PSMF1, RNPEPL1, BAG6, POLR2J, GDF1, BANF1, LRP3, ATG4D, PGP,
MAF1, MT-ND3, RGL2, SLC25A28, COMTD1, HIRIP3, MAP3K10, DTNBP1, TBL3, NAA80, DECR2, SIRT3, METTL25B, TSSC4, GPATCH3, WBP2, RNF5, ABHD8, PSKH1, PMF1, DCXR, RSAD1, GTF2H4, SYNGR1, GNA11,
ZNF672, FAM234A, ORAI1, PPP1R16A, COX5A, MT-ND2, UBE2R2, C8orf82, WASHC1, MIB2, COMMD7, ZNF444, AGPAT1, ATP6V0C, TMEM150A, TUT1, PIAS4, CLTB, NT5M, NEURL2, MRPL34, ABHD14A, TAFAZZIN, CCDC12, BABAM1,
MDH2, DHPS, C16orf86, TCEA2, HNRNPUL2, TUFM, CIZ1, BTBD2, RNF220, DGAT1, COASY, SH2B1, CTB-60B18.23, USP20, MT-ATP6, TXN2, FUZ, C1orf56, NDUFA8, METTL26, INTS11, SLC6A8, ARL2, PNMT, HEXD

Transcription factor: FIZ1 (FLT3 interacting zinc finger 1)
